Organism: Homo sapiens
Source: Rat Genome Database disease ontology annotations
Evidence codes: EXP inferred from experiment; IAGP association of genotype and phenotype

Genes annotated directly (4):
- CBR3 (carbonyl reductase 3): IAGP from ClinVar PMID:17237124
- CLDN14 (claudin 14): IAGP from ClinVar PMID:17237124
- RUNX1 (RUNX family transcription factor 1): EXP from CTD; IAGP from ClinVar; IAGP from OMIM; 30 more
- RUNX1-AS1 (RUNX1 antisense RNA 1): IAGP from ClinVar PMID:25741868; IAGP from ClinVar PMID:28492532

Disease: Familial Platelet Disorder with Associated Myeloid Malignancy
Identifier: DOID:9003178
Synonyms: Familial Thrombocytopenia with Propensity to Acute Myelogenous Leukemia; FPD/AML; FPDAML; FPDMM; HEREDITARY THROMBOCYTOPENIA AND HEMATOLOGICAL CANCER PREDISPOSITION SYNDROME ASSOCIATED WITH RUNX1; HEREDITARY THROMBOCYTOPENIA AND HEMATOLOGIC CANCER PREDISPOSITION SYNDROME
Parent terms: is a blood platelet disease; is a Inherited Blood Coagulation Disease; is a acute myeloid leukemia
